GNB5
Homo sapiens, miEAA, miRTarBase mature

microRNAs (49):
- hsa-miR-520e-3p
- hsa-miR-520g-3p
- hsa-miR-1976
- hsa-miR-6727-3p
- hsa-miR-512-3p
- hsa-miR-520h
- hsa-miR-302d-3p
- hsa-miR-619-5p
- hsa-miR-4707-3p
- hsa-miR-5089-5p
- hsa-miR-302a-3p
- hsa-miR-302e
- hsa-miR-519d-3p
- hsa-miR-1234-3p
- hsa-miR-130b-3p
- hsa-miR-6506-5p
- hsa-miR-5589-5p
- hsa-miR-373-3p
- hsa-miR-302b-3p
- hsa-miR-27a-3p
- hsa-miR-186-3p
- hsa-miR-6747-3p
- hsa-miR-6819-3p
- hsa-miR-520d-3p
- hsa-miR-150-5p
- hsa-miR-148a-3p
- hsa-miR-1292-3p
- hsa-miR-6778-3p
- hsa-miR-20a-5p
- hsa-miR-520a-3p
- hsa-miR-106b-5p
- hsa-miR-372-3p
- hsa-miR-520c-3p
- hsa-miR-4279
- hsa-miR-4722-3p
- hsa-miR-17-5p
- hsa-miR-526b-3p
- hsa-miR-520b-3p
- hsa-miR-26b-5p
- hsa-miR-425-5p
- hsa-miR-302c-3p
- hsa-miR-4731-5p
- hsa-miR-106a-5p
- hsa-miR-6807-5p
- hsa-miR-20b-5p
- hsa-miR-128-3p
- hsa-miR-6877-3p
- hsa-miR-7107-5p
- hsa-miR-93-5p
